catechol-containing compound metabolic process
Homo sapiens, Harmonizome dataset GO Biological Process Annotations 2015

The chemical reactions and pathways involving a compound containing a pyrocatechol (1,2-benzenediol) nucleus or substituent. (Gene Ontology, GO_0009712)

Link: http://amigo.geneontology.org/amigo/term/GO:0009712
Set type: biological process

Genes (40):
AGTR2 AOC2 ATP7A COMT DAO DBH DDC DRD1 DRD2 DRD3 DRD4 EPAS1 GATA3 GCH1 GPR37 GRIN2A HDC HPRT1 INSM1 LRTOMT LY6E MAOA MAOB MTPN NPR1
NR4A2 PAH PNMT PRKN RNF180 RNLS SLC6A3 SNCA SNCAIP SNCB SPR SULT1A1 SULT1A2 TGFB2 TH
